GO term: positive regulation of early endosome to late endosome transport
Species: Xenopus tropicalis
Database: Gene Ontology annotations
Description: Any process that activates or increases the frequency, rate or extent of early endosome to late endosome transport.
Identifier: GO:2000643
Parent terms: is a positive regulation of intracellular transport; is a regulation of early endosome to late endosome transport
Regulates: positively regulates early endosome to late endosome transport
Aspect: biological process
Evidence codes: IBA biological aspect of ancestor

Genes annotated directly: involved in, IBA (6):
rdx, wdr81, LOC100485014, nf2, msn, ezr
